# GOBP_POSITIVE_REGULATION_OF_TOR_SIGNALING

Organism: Mus musculus
Source: MSigDB 2026.2.Mm, GO biological process

positive regulation of TOR signaling

Members (101):
Mtor, Rragc, F7, Tbk1, Tsc1, Depdc5, Xbp1, Flcn, Atp6v1e1, Rragb, Atp6v1d, Prkaa1, Akt1, Rnf152, Gpr155, Clec16a, Reln, Ep300, Otub1, Rragd, Atp6ap1, Syk, Nlk, Hdac3, Cul3,
Lin28a, Arf5, Otud7b, Nprl2, Ube3a, Slc38a9, Lamtor4, Atp6v0d1, Pip4p1, Lep, Seh1l, Rptor, Atp6v0c, Ccl5, Castor1, Gpr137b, Srms, Rps6kb1, Shq1, Lamtor3, Usp9x, Rnf167, Atp6v1a, Nmt1, Mlst8,
Rraga, Gpr137, Lamtor2, Mat2a, Klhl22, Csnk1a1, Ctns, Gas6, Wac, Sik3, F10, Prmt1, Rbx1, Pim1, Ywhag, Wdr59, Smcr8, Lamtor1, Src, Otud5, Gpr137c, Fnip2, Pih1d1, Stambpl1, Foxp1,
Sec13, Htr6, Lamtor5, Lars1, F3, Rhebl1, Samtor, Prkaa2, Ogt, Rheb, Kdr, Mios, Nckap1l, Usp32, Usp4, Rictor, Peli1, Fnip1, Akt3, Atxn3, Wdr24, Zdhhc3, Tsc2, Golph3, Trem2,
Sesn2

Exact source: GO:0032008
